Ikzf2 (IKAROS family zinc finger 2)
Mus musculus, TFLink, small-scale evidence

Targets (2):
- Il2 (interleukin 2): inferred by curator [TRRUST]; PMID 23275607, 29087512
- Rc3h1 (RING CCCH (C3H) domains 1): inferred by curator [TRRUST]; PMID 29087512, 25062971
